Organism: Bos taurus
Source: Gene Ontology annotations
Aspect: biological process
Evidence codes: IEA electronic annotation; ISS sequence or structural similarity

Genes annotated directly (4):
- CLDN18 (claudin 18): involved in, ISS; IEA
- FGF10 (fibroblast growth factor 10): involved in, IEA
- NRBP1 (nuclear receptor binding protein 1): involved in, IEA
- YAP1 (Yes1 associated transcriptional regulator): involved in, IEA

Further genes annotated to more specific terms (34):
- BGLAP (bone gamma-carboxyglutamate protein)
- BMP4 (bone morphogenetic protein 4)
- BMPR2 (bone morphogenetic protein receptor type 2)
- CD34 (CD34 molecule)
- CEBPB (CCAAT enhancer binding protein beta)
- CLEC12B (C-type lectin domain family 12 member B)
- EREG (epiregulin)
- ERN1 (endoplasmic reticulum to nucleus signaling 1)
- FAP (fibroblast activation protein alpha)
- FERMT1 (FERM domain containing kindlin 1)
- FGL1 (fibrinogen like 1)
- ID2 (inhibitor of DNA binding 2)
- IL17A (interleukin 17A)
- IL6 (interleukin 6)
- ITGB1BP1 (integrin subunit beta 1 binding protein 1)
- KLK8 (kallikrein related peptidase 8)
- KRT2 (keratin 2)
- LOXL2 (lysyl oxidase like 2)
- MEF2C (myocyte enhancer factor 2C)
- MTSS1 (MTSS I-BAR domain containing 1)
- NFKBIZ (NFKB inhibitor zeta)
- NKX3-1 (NK3 homeobox 1)
- NOX5 (NADPH oxidase 5)
- NRARP (NOTCH regulated ankyrin repeat protein)
- OR51E2 (olfactory receptor family 51 subfamily E member 2)
- PROK2 (prokineticin 2)
- SDR16C5 (short chain dehydrogenase/reductase family 16C member 5)
- TBX2 (T-box transcription factor 2)
- TEK (TEK receptor tyrosine kinase)
- TGFBR1 (transforming growth factor beta receptor 1)
- THAP1 (THAP domain containing 1)
- WNT16 (Wnt family member 16)
- WNT5A (Wnt family member 5A)
- XBP1 (X-box binding protein 1)

GO term: epithelial cell proliferation
The multiplication or reproduction of epithelial cells, resulting in the expansion of a cell population. Epithelial cells make up the epithelium, the covering of internal and external surfaces of the body, including the lining of vessels and other small cavities. It consists of cells joined by small amounts of cementing substances.
Identifier: GO:0050673
Parent terms: is a cell population proliferation
Child terms with annotated genes: endothelial cell proliferation (13); mammary gland epithelial cell proliferation (1); keratinocyte proliferation (8); type B pancreatic cell proliferation (1); urothelial cell proliferation (1); epithelial cell proliferation involved in salivary gland morphogenesis (1); hepatocyte proliferation (3); melanocyte proliferation (5); epithelial cell proliferation involved in renal tubule morphogenesis (2)
